# GO0050431 transforming growth factor beta binding

Organism: Homo sapiens
Source: miEAA, miRWalk GO mature

microRNAs (43):
hsa-miR-192-5p hsa-miR-302b-3p hsa-miR-186-5p hsa-miR-26a-5p hsa-miR-30a-3p hsa-let-7c-5p hsa-let-7a-5p hsa-miR-140-5p hsa-miR-21-5p hsa-miR-181a-5p hsa-miR-29a-3p hsa-miR-128-3p hsa-miR-26b-5p hsa-miR-130b-3p hsa-miR-132-3p hsa-let-7c hsa-miR-204-5p hsa-miR-10a-5p hsa-let-7d-5p hsa-miR-30a-5p hsa-miR-32-5p hsa-miR-197-3p hsa-miR-372-3p hsa-miR-193b-3p hsa-miR-92a-3p
hsa-miR-130a-3p hsa-miR-196a-5p hsa-miR-93-5p hsa-let-7b-5p hsa-miR-18a-5p hsa-miR-98-5p hsa-miR-20a-5p hsa-miR-215-5p hsa-miR-148a-3p hsa-miR-19b-3p hsa-miR-17-5p hsa-miR-142-3p hsa-miR-335-5p hsa-miR-590-5p hsa-miR-1-3p hsa-miR-19a-3p hsa-miR-155-5p hsa-miR-101-3p
